# deltoid tuberosity development

Organism: Homo sapiens
Source: Harmonizome dataset GO Biological Process Annotations 2015
Set type: biological process

The process whose specific outcome is the progression of the deltoid tuberosity over time, from its formation to the mature structure. The deltoid tuberosity is the region on the shaft of the humerus to which the deltoid muscle attaches. The deltoid tuberosity develops through endochondral ossification in a two-phase process; an initiating tendon-dependent phase, and a muscle-dependent growth phase. (Gene Ontology, GO_0035993)

Genes (3):
- BMP4 (bone morphogenetic protein 4)
- PITX2 (paired like homeodomain 2)
- SCX (scleraxis bHLH transcription factor)

Link: http://amigo.geneontology.org/amigo/term/GO:0035993
